Gene list: PC(18:4(6Z,9Z,12Z,15Z)/22:5(7Z,10Z,13Z,16Z,19Z))
Species: Homo sapiens
Database: Harmonizome dataset HMDB Metabolites of Enzymes
Link: http://www.hmdb.ca/metabolites/HMDB08254
Set type: metabolite
Association: protein-metabolite associations by manual literature curation
Measurement: association by literature curation

Genes (77):
- ABCB4 (ATP binding cassette subfamily B member 4)
- APOA5 (apolipoprotein A5)
- ARFGAP1 (ARF GTPase activating protein 1)
- ATP10A (ATPase phospholipid transporting 10A (putative))
- ATP10B (ATPase phospholipid transporting 10B (putative))
- ATP10D (ATPase phospholipid transporting 10D (putative))
- ATP11A (ATPase phospholipid transporting 11A)
- ATP11B (ATPase phospholipid transporting 11B (putative))
- ATP11C (ATPase phospholipid transporting 11C (ATP11C blood group))
- ATP8A1 (ATPase phospholipid transporting 8A1)
- ATP8A2 (ATPase phospholipid transporting 8A2)
- ATP8B1 (ATPase phospholipid transporting 8B1)
- ATP8B2 (ATPase phospholipid transporting 8B2)
- ATP8B3 (ATPase phospholipid transporting 8B3)
- ATP8B4 (ATPase phospholipid transporting 8B4 (putative))
- ATP9A (ATPase phospholipid transporting 9A)
- BDH1 (3-hydroxybutyrate dehydrogenase 1)
- CEPT1 (choline/ethanolamine phosphotransferase 1)
- CHKA (choline kinase alpha)
- CHPT1 (choline phosphotransferase 1)
- CLC (Charcot-Leyden crystal galectin)
- LCAT (lecithin-cholesterol acyltransferase)
- LPCAT1 (lysophosphatidylcholine acyltransferase 1)
- LPCAT2 (lysophosphatidylcholine acyltransferase 2)
- LPCAT3 (lysophosphatidylcholine acyltransferase 3)
- LRAT (lecithin retinol acyltransferase)
- LYPLA1 (lysophospholipase 1)
- LYPLA2 (lysophospholipase 2)
- MOGAT2 (monoacylglycerol O-acyltransferase 2)
- PCTP (phosphatidylcholine transfer protein)
- PCYT1A (phosphate cytidylyltransferase 1A, choline)
- PCYT1B (phosphate cytidylyltransferase 1B, choline)
- PEBP1 (phosphatidylethanolamine binding protein 1)
- PEBP4 (phosphatidylethanolamine binding protein 4)
- PEMT (phosphatidylethanolamine N-methyltransferase)
- PITPNA (phosphatidylinositol transfer protein alpha)
- PITPNB (phosphatidylinositol transfer protein beta)
- PITPNM1 (phosphatidylinositol transfer protein membrane associated 1)
- PITPNM2 (phosphatidylinositol transfer protein membrane associated 2)
- PITPNM3 (PITPNM family member 3)
- PLA2G10 (phospholipase A2 group X)
- PLA2G12A (phospholipase A2 group XIIA)
- PLA2G12B (phospholipase A2 group XIIB)
- PLA2G15 (phospholipase A2 group XV)
- PLA2G1B (phospholipase A2 group IB)
- PLA2G2A (phospholipase A2 group IIA)
- PLA2G2C (phospholipase A2 group IIC)
- PLA2G2D (phospholipase A2 group IID)
- PLA2G2E (phospholipase A2 group IIE)
- PLA2G2F (phospholipase A2 group IIF)
- PLA2G3 (phospholipase A2 group III)
- PLA2G4A (phospholipase A2 group IVA)
- PLA2G4B (phospholipase A2 group IVB)
- PLA2G4C (phospholipase A2 group IVC)
- PLA2G4D (phospholipase A2 group IVD)
- PLA2G4E (phospholipase A2 group IVE)
- PLA2G4F (phospholipase A2 group IVF)
- PLA2G5 (phospholipase A2 group V)
- PLA2G6 (phospholipase A2 group VI)
- PLB1 (phospholipase B1)
- PLCD3 (phospholipase C delta 3)
- PLD1 (phospholipase D1)
- PLD2 (phospholipase D2)
- PLD3 (phospholipase D family member 3)
- PLD4 (phospholipase D family member 4)
- PLD6 (phospholipase D family member 6)
- PLSCR1 (phospholipid scramblase 1)
- PLSCR2 (phospholipid scramblase 2)
- PLSCR3 (phospholipid scramblase 3)
- PLSCR4 (phospholipid scramblase 4)
- PLSCR5 (phospholipid scramblase family member 5)
- PLTP (phospholipid transfer protein)
- PNPLA6 (patatin like domain 6, lysophospholipase)
- PTDSS1 (phosphatidylserine synthase 1)
- SCGB1A1 (secretoglobin family 1A member 1)
- SGMS1 (sphingomyelin synthase 1)
- SGMS2 (sphingomyelin synthase 2)
